Organism: Homo sapiens
Source: Harmonizome dataset JASPAR Predicted Human Transcription Factor Targets 2025
Set type: transcription factor
Association: target gene-transcription factor associations predicted using known transcription factor binding site motifs
Measurement: association by computational motif search

Genes (2500):
PRR20E, SLC39A13-AS1, H3C7, H4C15, OPN1MW3, H2AC11, H2BC4, SOAT1, LGALS7B, SCGB1C2, PPAN-P2RY11, KRTAP29-1, PHGDH, SPAM1, SPNS1, FOXS1, KRTAP10-6, NPIPA8, ASMT, CHAMP1, KCTD11, ITM2C, PROC, TCF23, LTB4R,
CIDEB, USP9Y, H2AB2, TPGS1, ATOH8, GCC1, CADPS, VPS72, TMPRSS4, NKD2, PDPK1, GALNT18, IFNL1, NCF4, AIFM2, RGS9BP, LMNB2, SLC22A6, ALDH18A1, KLC3, GPNMB, TRIM6-TRIM34, PMPCB, POTEH, RBL1,
DGCR6L, C5AR1, IL3RA, POTEM, PRPF38B, FSCN2, TMPRSS9, IL11RA, LCAT, GPD1L, ALPP, NIPA1, FAM187B, ACTG1, UBE2L3, SPANXA2, PRTN3, PIWIL1, NDUFV1, NCAPG, HRCT1, PSAT1, RNASE3, ERLN, TBX10,
KRTAP11-1, RORA, SEMA3G, NPIPA6, ABCG5, GPR20, CSTB, SEBOX, KRTAP27-1, GTSF1L, SLC25A15, APOBEC2, TDP1, H2AC4, C1QTNF5, ANXA8L1, GOLGA8B, GTPBP6, FAM25G, PRCD, MUC2, CRACR2B, KRTAP5-11, TNFRSF6B, ARC,
MYBPC3, RNF223, RNF186, NTN3, CD180, LEPROT, SCNN1B, FBF1, IL34, UBL4A, FAM110A, SFTPB, MOGAT2, SLAMF1, SLC24A4, MLYCD, FAM236C, GFAP, DMAP1, SLC25A34, HAUS7, TMED7-TICAM2, GALNT15, CERS6, TRIB3,
ESR1, SUSD3, KDM4B, MOGAT3, TBC1D2, LINC02762, CER1, AP1B1, CDHR4, UNC13D, AURKAIP1, PSAPL1, SPIN4, AGK, HOGA1, LCTL, AREG, EIF3B, CYP4F8, PPM1K, CNOT6, DHX34, KLHL33, ERC2, SLC10A1,
TMEM47, ARHGEF16, MUC12, KRTAP1-5, MROH2B, FEM1C, NKPD1, SOCS3, ZNF331, MC1R, CLEC18A, TECPR1, HNF1A, TSPO, MICALL1, ELOF1, MED15, DCAF12L1, SLC26A11, PERM1, USP32, SOD1, BCL2L2, UCMA, SCAF1,
CCDC160, SLC75A1, DOK3, RIMBP3C, RIMBP3, TMEM14A, VAMP7, ALDH3B2, MLXIPL, ZBP1, CX3CL1, CYP17A1, LRRC49, ZNF697, DNAAF2, MXRA5, NAPSA, KRT38, PINK1, FMNL3, SLC22A3, TBC1D3I, ITIH4, MTX1, FAAP20,
SPDYE8, GRID2IP, THEM5, AK8, FAM120AOS, PYGM, NKX1-2, CDPF1, TKTL2, PSD3, FABP3, ZDHHC18, SULT1C4, RASAL1, KRT71, PLEKHG4, BTC, ARHGEF19, TEDC1, PADI6, SPDEF, DCAF12L2, REXO2, CITED1, SPARCL1,
CTSZ, CDIN1, ZNF630, PDE4C, PLA2G1B, ADCY8, PRAMEF26, SULT1A1, TMEM184A, MUC5AC, HDAC1, PPP1R3F, CAVIN3, ZNF296, SPINT4, ATF7IP2, CCDC166, ASPA, OR3A2, SS18, ORAI2, PVALEF, DPRX, NECTIN4, SLC35E4,
MESP1, SPHK1, H1-5, SGCA, CDH17, KRTAP16-1, TOR4A, FLNA, S100A7, UQCC3, MAMLD1, ALKBH5, SH3BP1, UBB, TOM1L2, GLYAT, LGALS9C, LRP5, CCER2, ADAMTSL3, CABP4, NPEPPS, ARPIN-AP3S2, RHOT2, IP6K2,
GUCA2A, CHFR, TEF, SMOC1, CERS1, ACTRT2, EXOSC4, MFSD2A, FIBCD1, NAT8, FDX2, SPACA7, CLIC3, POLR2H, TIRAP, ZNF775, TUBB2A, C2CD5, GSDMB, FOXD4L6, BICD2, GRAMD4, HTR2C, GAL3ST3, NIBAN2,
CENPS-CORT, GYPE, WDR13, NOTCH2NLB, PTGES, SH3BGRL, TIMP4, CCL24, MIPEP, UNC5CL, ZNF185, LIMS2, SLC35B1, TCEAL6, CCDC154, COQ8B, PPOX, HACD2, MAFF, BUB1B-PAK6, ST20-MTHFS, MMP21, CPNE2, XAF1, NMT1,
ATP1A4, GUCA1ANB-GUCA1A, GLOD5, KRT75, ROPN1B, TNK1, SLC48A1, RPF1, SEC22C, ZNF254, TRIM9, ANHX, POLR1A, ELMOD3, RETSAT, PSMF1, SRRM5, NPY4R2, CCZ1B, NMRK2, SPMIP1, FNTA, SLAMF6, HSD11B2, DHRS7B,
SPANXB1, PLA2G4D, METTL15, GJE1, NFE2L3, FAAP100, VILL, VPS37C, PYROXD2, CLEC18C, TRMU, GADD45A, IL9R, MYO15B, KRTAP12-4, FBXO15, MRPS35, MYO7B, MMP28, ORM1, DESI2, NFIL3, PLPP7, PIGU, NANOGNB,
FAM107B, CYP8B1, RCBTB1, CLDN3, LGI2, LTBP3, KANSL1, SNRPD2, TBX5, FCN2, ZNF160, KCNH8, PKD1L1, HOXA11, RANBP1, ZNF70, DEGS1, DUSP13B, P2RX1, UNC5B, IGSF9, PCDH10, ANGPTL2, PDCD5, RXFP4,
IHH, SPDYE4, SOCS4, THRA, IFI35, PLD6, SLC29A4, P2RY4, PRSS23, KANK4, TREX1, ABHD11, DPPA5, ASB16, BPIFB2, SYT7, GTF2IRD2B, TEX29, PRSS53, CCM2, UNK, RASL10A, MICU3, PHYHD1, ERN2,
RAB17, SLC23A1, CCDC90B, SH2D3C, EFCAB11, TRIM35, DTD1, RTN4R, CABP2, TUSC2, ACTN1, INSL3, TSPAN32, CORO1A, FUBP3, MAPRE1, MEOX1, BOLA2B, NTNG2, PNKD, DHDDS, CRYBB3, CLCF1, GOLT1A, F8A2,
ARPC4-TTLL3, NCALD, NKX2-4, COLEC11, CNRIP1, CHODL, MPP2, RRP1B, DIPK1B, EPHA8, CD8B, SLCO2A1, TBX4, CACNB2, TIMP1, PROK2, DPP7, ZNF335, FAM184B, GPR152, ACAA2, UBE2D3, ST8SIA5, SLC1A5, SLC25A42,
ZMYND8, F8A3, SEC14L3, GGT1, MAPRE2, FAM184A, NUDT9, RTEL1, STMN3, TMC8, GPR119, SUV39H1, ANAPC10, TIMM21, H2AC6, IL21R, MROH5, PLXNB1, DGKK, CIMIP7, IL36G, DNAH17, MLEC, STXBP1, SLC8B1,
PAIP1, DYNC1H1, NT5DC4, SEMA4A, POLGARF, CTAG1A, SRARP, MFSD6L, COL5A1, DNAAF3, LY75-CD302, JPH2, TSTD1, SLC22A12, KIF1C-AS1, PRNP, CHMP4B, NPTN, ZNF705D, PTPN20, CDC42, HTR3C, GMFB, KIF26A, SBK3,
DDB2, CCDC159, SFXN1, CNPPD1, COLEC12, TTC27, ZNF343, DDO, GRAMD2A, ZIM2, PEG3, MPC1, ITGA11, TMEM239, NPIPB13, TSPYL6, WDR54, WDR81, KDM8, POC1B-GALNT4, GHRH, ABHD14A, UQCRH, TBC1D3G, PHETA1,
RNF141, CCDC194, IGSF21, SFXN5, BCAN, SLC27A3, ALOX15B, SBDS, TNK2, H2AC14, PLXNB3, NR1H4, MIURF, KRTAP10-1, DCAF7, CCDC3, PPP1R35, ZNF761, PDK4, SPATA31H1, GAS2L1, APOC1, WIPI2, MCM7, HPD,
ZNF679, SLC6A4, MLIP, NOL3, SMG5, TUBB, PPP1R26, SLC6A20, FAM167B, BCL9L, PRM3, CDK2AP2, POTEA, FOXRED2, F2RL3, CNKSR1, LRRC10, CMC4, SLC19A1, GDNF, RNASE12, BMS1, GDI1, FA2H, SUPT20HL2,
SLC4A1, EML1, GBGT1, CHD6, BMP8A, PRSS21, CRIP2, NIPSNAP1, MEA1, MYMK, FHIP2B, KLF9, PPARA, LRRC47, TICRR, ERGIC1, PLIN4, GRAP, CREB3L4, KRTAP24-1, SNF8, OR2F2, ZBTB8B, RERE, EDN1,
CTRC, RUSC2, ZNF605, SRGAP2, DMKN, PPIAL4E, PLAAT5, NUDT4, MFSD12, SEC14L2, P4HTM, H3Y2, CBR4, SEZ6, PSME2, SPAAR, MRPS34, COPRS, PNMA6E, NMRK1, TNFAIP2, YJEFN3, STOM, PRG2, TMEM230,
LCN8, SNRPD3, GUCD1, AQP12B, RBM6, KCNK7, CNN3, VSIG8, SSX4B, TBC1D9B, SAMHD1, ELF5, UBE2D1, ACP5, BEX2, NBPF10, GRIK4, NPPC, ZBTB7A, HEBP2, PDE6A, AARD, CRELD1, SCARA5, PLGRKT,
CCL2, XK, IMP4, VMA22, MCCD1, RAI2, DNPEP, MINDY4, APOA4, CLEC5A, NR1I3, ABCC2, BBC3, FLT1, CBY1, CTRB1, KCNK4, FAM107A, SERPINA1, TPM3, MGST2, LTC4S, NOP10, CCDC74B, SLC38A11,
EHBP1L1, BOK, CTSW, UGT1A7, KRTAP5-2, PTCHD3, HNF1B, DCBLD2, ADSS1, OXER1, OPLAH, PLA2G4F, SND1, EXOC3L2, VAX2, DNASE1L2, KRT37, KCTD5, HPGD, RETN, RTP3, THBS1, TMEM45B, IGSF10, LDHD,
USP17L3, USP17L8, WNT8A, IPO4, ATAT1, INS-IGF2, INS, KIF18A, ABCA7, SIAH1, ETFRF1, PTK2B, E2F4, LRRC37A3, TMEM9B, SMG8, ALLC, GALNT17, OVOL1, TNS1, RAPSN, AVPR2, EXOC3, PDE8B, CDK16,
ARHGAP23, S100A14, C1QL4, SYBU, SULT1A2, PEMT, COASY, MIGA2, FRMPD3, GET3, LNX1, PDK3, DNAH12, ADGRE2, LOC101928965, PTX4, BRI3BP, POLR3H, TUBB4B, TSPYL4, SMARCB1, AKR1B10, LCE3E, ZG16B, ETF1,
FAM86B2, ZSCAN4, WFDC10B, OR11L1, FOXD4, CTDSP1, ST3GAL1, STRADA, RNF31, ACSM3, KRTAP26-1, CLIP2, ARPC1A, ZDHHC8, ATP8B3, TRPV6, KRT13, DCAKD, CPA4, ADIRF, SPRYD3, PLS3, TTR, ARHGAP45, ATF5,
C2CD4B, PLPP6, PVR, PAPLN, CFAP144, GK3, SCGB2A1, MAOB, AKR7A3, UBLCP1, KIF17, DYRK1B, COA8, ALDH3B1, PRPSAP1, TBC1D15, LRFN3, ZNHIT2, SDCBP2, PKD1, GPT, FREM3, TAS1R2, GRAPL, MORN1,
FDPS, RGS16, MKS1, STOX1, ZFPM1, ZAP70, ADRB2, GNAI2, TAOK2, SUPT3H, EGFL7, KRABD2, PHKG1, GPIHBP1, FXYD4, ADAMTS2, CEP112, MSLN, PRDM2, PTCD1, ATP5MF, ATP5MF-PTCD1, MEIOSIN, UBE2V1, TGM4,
NFAM1, STPG3, IGFBP1, SCGB1D1, NDUFB10, TOP6BL, PTPN5, MS4A7, MS4A14, CITED4, OTUD6A, DGKG, BEND2, STXBP6, CFAP276, STMN4, GPSM3, MMP2, KISS1R, PPFIBP2, ENOX2, SHISA5, MYOD1, TEX44, TCL1B,
SRMS, SLC41A1, DAPK2, MAMDC4, DNAJC4, ALPG, UBAP1, ATXN7L2, DBH, CLCN1, CXCR3, H1-10, PLPPR4, ADM, DUT-AS1, AP2A2, KRTAP10-2, DOK7, CCDC102A, TSPAN16, LY6S, NUDT19, CHST12, GPR39, EDC3,
PLA2G4B, HOXD4, PRR33, PTBP2, MAGOHB, ABCC6, MAPK6, OPTN, ATP5F1D, KCTD14, POTEJ, SCEL, MAN2B2, ADAM33, F7, MT4, SRXN1, TAS2R40, TAF11L7, ANKRD30A, CTPS2, ADIPOR1, SLC16A8, NANOS3, LRRC32,
MUC1, GSG1L2, GPAT3, LRP2, PRKN, PIGQ, NHLRC4, SLC38A1, SMOX, FAM90A26, F8A1, WNT10B, MMS19, SLC17A6, TMEM63C, NQO2, CIMIP2C, SELENBP1, ZBED8L, ERLIN2, CHST13, GCN1, KLK9, CRAT, STARD4,
CTRL, SLC6A15, USP48, PIKFYVE, HRNR, XIRP1, S100A9, INTS15, UQCRHL, CCL16, NIM1K, OR2T35, LYNX1-SLURP2, NPRL2, NASP, GAS2L2, TIPE3, FKBP1A, TUBA8, ASMTL, SPATA21, KDM6A, SLC37A1, ZSWIM4, SERPINE1,
HCAR3, B2M, PATL2, EEF1AKMT4-ECE2, ACCSL, DHRS7C, FUT3, SLC5A1, ZNG1C, OR2Z1, DMBT1, PLSCR3, SMIM44, SLITRK2, CPNE6, MZB1, SPADH, TLX1, SPTBN2, KRT17, CIMIP2B, BIN2, COX11, STXBP4, RAB38,
PCDHGA5, THPO, ADAM12, GSTT4, LINGO2, ORM2, MUC3B, SLC25A13, MRPL41, PTER, BTAF1, THRSP, ST3GAL4, F13A1, SHC4, MTCH1, EDC4, FGF1, GLI4, BAHD1, KRTAP10-10, PRCC, ETDB, QTRT1, C1QTNF8,
TRAPPC6A, ACP3, PDE11A, PIK3AP1, BIRC7, SLC3A1, SULT2B1, DOC2A, CDK10, NR4A1AS, CDK15, EIF2D, TMEM87B, FFAR2, GREP1, ZFP36, ST3GAL6, FBXO4, GGTA1, OAS1, PGAM2, SYTL3, MTERF2, GSAP, GJC2,
PYY, NAGS, GLO1, LDAH, MZF1, SSBP4, FAN1, IL2RA, CCDC157, CAMK1, LCE1C, TNFRSF9, NIPSNAP2, TEDC2, DAND5, ELMO3, CYP1A1, SLC25A5, LAIR2, NARS1, PGLYRP4, ASAP1, OR1R1, HTR3D, SAA2,
GSTZ1, MED24, HMCN1, ERICH5, FANCG, SLC50A1, KRT74, GALR3, CALCOCO2, VKORC1L1, EPB41L1, RNF225, GP1BB, TMEM74B, CFAP73, RCBTB2, PDE10A, EEF1E1, FPGS, BCL6B, PDCD1, EIF3C, CATSPERQ, PPM1N, ZNF213,
NEURL4, ZW10, MATN2, CYP2B6, DND1, LIX1L, MID1IP1, DCST2, DCST1, SLC5A11, GPR78, THG1L, ZNF91, PITPNM1, SFTPA1, ADAMTS14, ENTPD3, MAP3K3, CRTAM, GMNN, EDN2, TRIOBP, ELAPOR1, HS3ST2, VWA1,
RUMY1, TRIM68, PLCXD3, NUMBL, SH2D5, FCGR2C, MYH2, PLA2G2F, H2BC26, DNAH1, IFT43, GUCA2B, TMEM18, RPS15A, ANKRD44, DYDC2, PXDNL, LZTS2, TMEM95, CKMT2, REXO5, BRS3, H2BC14, SNAPC5, ATG9B,
NTN1, ZNG1F, PRSS8, ZFR2, KRT25, MKRN1, H2BK1, POLR1D, P2RY2, F11R, SLC1A4, MYL5, SMIM29, LHCGR, SAXO3, TRIM41, AZIN2, TSGA10IP, YPEL2, SLC25A37, C1QA, CDK5RAP3, OR52P1, MAPK13, PLEKHA6,
FRMD4A, DNAI1, DAG1, MUC16, HSD17B8, ARMH2, RNF7, TMA7B, SAMD8, PGK2, KCNAB1, MKRN2OS, TSSK6, GIMAP7, IQCB1, POLD4, ARPC1B, NDUFA2, SF3A1, TMCC2, IL31, FOXF2, CCT5, ATPSCKMT, PHOSPHO1,
STING1, KDELR2, CDAN1, FXYD7, VASH1, TSPAN15, RUSF1, AGAP3, HSPB3, JTB, ENTHD1, GLP2R, DTX1, TNPO3, CRYBB2, RIPOR1, GCLM, ZNF337, KRTAP12-2, FPGT-TNNI3K, RBM15B, CXCR6, ROPN1, RIPOR3, PRX,
TMED4, SYNGR4, TMEM143, RBM14-RBM4, TECR, SLC27A5, PRR29, ARMS2, C1R, OR10H1, TAF9B, EVPL, FZR1, IL17RD, PDXP, PRR14, KXD1, SPMIP9, TERF1, HOMER2, CFAP251, PKD1L2, CPSF4L, KDM4C, ACOT8,
PER3, COL9A3, WFDC1, CFB, IFIH1, ZXDA, TMEM134, GABARAPL2, ITIH2, DUX4, H3C13, DCT, FLYWCH2, CHRND, NEUROG3, ERICH4, CYP4F12, CPNE1, SP8, CTSE, SASS6, TRMT13, GABRG3, DMPK, VKORC1,
CHRNA2, TTLL13, NLRP6, CYFIP1, TCF15, CD207, PTRH1, CHRNB1, STAM2, COL4A4, HPDL, FAM217A, PAM16, NPM2, TAS2R38, HLA-A, ZBTB47, MISP3, STEAP3, GNG3, MDM2, GPRASP1, MCTS1, GPR158, AKAP14,
UBE2C, PCNX4, KCNQ3, PABPN1L, TRIP6, PPP3CA, SPATA17, ATP6V1G3, YWHAB, CDR2L, FAM162B, CFAP95, TWF2, SLC17A9, TSR2, RRAS, SLC16A14, RNF150, GGT6, CPSF3, ATP7A, PGK1, OR6J1, COPS3, SH2D1A,
N4BP2, PRAMEF17, FCRLB, MYBBP1A, ZNF23, SLC25A20, DICER1, ADGRG6, RPS6KB2, RNF207, NEMP2, JKAMP, L3HYPDH, LIMA1, PARP14, UGT8, MCCC1, GKN1, STK40, RSPH3, GTF2IRD1, EPN1, TAS2R14, ZNF444, ASTN2,
GNAT2, RMDN2, SMIM46, MXD3, KLHDC7A, NME1, SLC13A4, CD99, LMAN1L, GTF3A, PMEPA1, CFAP410, RHBG, COX18, TARP, SMYD1, SPEM1, TAS2R9, TRPM6, RASL10B, OR2H2, GPR176, ZNF282, CALHM1, LRRN2,
KIF26B, MED12L, HINFP, CTNNA1, EMILIN3, CYP1A2, UFD1, ARHGAP27, RTL5, PEDS1, CEBPZOS, CDH15, TLK2, TES, CIMAP1C, PEAR1, CHPF2, E4F1, PHF11, NR0B2, PTPRF, OR1N1, HSPB2, HIKESHI, SLC22A15,
NTSR2, C1QTNF1, CLK3, LMX1B, ENTPD1, PXMP2, ZKSCAN2, LPCAT3, TMEM278, DNAI2, TENT5B, LILRA6, LRRC10B, PRKCSH, RDH11, ELOA, TBC1D3L, CPOX, CBY3, UNC45B, CCL21, OR52A5, RGS14, ETNPPL, PPP2R3B,
LY6D, TMC6, SLC2A7, FAM9C, SIRT6, ANKRD24, PLEKHG6, BBOX1, HKDC1, INTS3, TBC1D24, NDUFAF8, ARSI, CLEC4G, CYP3A43, MADD, WDR44, GLT8D1, IGLL1, POLR2I, C8B, H1-2, ZAN, B3GALT6, LRRC14B,
MROH6, NWD1, ACTR3B, RUMY2, OSBPL5, DEFB105B, AOC1, MARCHF6, FUCA2, TSSK2, PDCD2L, RBMY1D, BRME1, MANEAL, PRKCD, NRIP2, WASL-DT, GPR180, CYBA, CCDC87, PTP4A3, SPTSSB, TMEM214, TEX13C, FREM2,
ADPGK, NFKBIB, WDR70, H2AC25, STK39, TUBA3D, SEL1L3, RSPH6A, PALM3, CDX4, OSBPL3, TMEM237, THBS3, ERGIC2, SKAP1, IFIT5, CCL27, CCDC112, CCDC22, RNF4, LDAF1, ABHD17C, KRTAP1-3, TNFRSF18, LIMCH1,
A3GALT2, SLC27A2, FXYD2, GPR63, RUMY3, CCL14, SNX7, FAM209B, IL12A, SMIM41, GPS1, MARVELD1, FAM236B, H2BW2, ZNF24, EPX, ACSM5, SFXN2, ODAD4, DPYSL2, PNMA2, PCYT1B, CMSS1, STON1, TCAF1,
ZSCAN18, PRSS3, PLOD1, MRPL37, POLD2, TMEM191C, NPIPA2, HAMP, H2AC19, MAP3K6, TMEM150B, TMEM106A, OLFML2A, BTN1A1, ANO4, CANX, SCAMP4, TBC1D10C, CDH23, CILP2, CHADL, FBXL19, BUD13, MICAL3, ADCK2,
MYOZ3, ANKRD63, CST7, RESP18, EIF2B3, CYP3A7-CYP3A51P, CD109, MUC6, CLDN18, SEMA4B, GNB4, ARPC5L, DDTL, IFRD2, RHOU, FLT3LG, PYDC1, RSL24D1, THOC1, PCDHB16, TNNI1, LAMTOR2, SARDH, HAL, SLCO6A1,
METTL9, ENDOD1, ARHGEF28, ZNF534, LAMA4, IFFO1, SH3TC1, CCR9, TRABD, CETP, RTN1, UBA52, PRSS54, GINS3, FKBP8, GJD3, CAPN8, PRPF4, CDC26, SERPINB13, TMEM243, PROSER3, HSPB6, IL38, IST1,
SLC34A3, PRKCA, WSCD2, MPG, NDUFS2, CAMTA2, ANKK1, EPHB3, DENND2A, KRABD5, BECN1, CGNL1, PODN, PTK6, YTHDC2, FHL2, IHO1, BCAR1, NPB, PROZ, IGSF5, CLIP4, HES3, HHATL, MAGT1,
LYST, LEMD3, ZNF320, PRPS1L1, SPACDR, ABCB6, AK7, P3H2, USP17L2, OCM2, SEZ6L, NRG1, AMT, BACE2, DNAI7, PRDX5, VPS33B, PNMA6F, EEF2KMT, SYT8, NRXN2, NXT2, ERMAP, DISP3, NPRL3,
JPH1, LY6G6F, MPHOSPH9, RTP1, H4C7, VAMP2, NOA1, GSTT2, ATG4D, VEGFA, OR6T1, OR4D9, SSR4, LARP4, FAM47B, NEDD8, NEDD8-MDP1, GMPR2, CD9, APAF1, IKBIP, PHYKPL, ASPH, ZNF169, IFT140,
FERMT2, TMEM25, LAMB3, CEPT1, NADSYN1, OR10W1, DEGS2, TAC4, CSNK2A3, PDZD9, GLDN, TTLL10, PRSS58, KCNJ15, DNAJC5, ALDH6A1, SLC6A5, FLNC, HCN4, LIN52, TFAP2E, TLL2, SEPTIN1, TRIM37, HSD17B7,
HIPK4, TMTC2, FTHL17, KIT, THY1, PCDH18, NTN5, GCHFR, TSPO2, PPP2R2B, ALAS1, REC8, SLC18A3, CSPG4, AMZ1, SYNDIG1, PLEKHA3, DCDC2B, PKNOX2, ACOT6, CASQ1, LGALS1, KIF6, SCML1, RASSF7,
BAG5, ATP1A3, NPAS3, FAM219B, MRPL20, SIM1, ITPKC, CLEC2A, LDLR, TTLL2, OR9K2, SIRPG, CPNE9, RRM2B, FAABTP, TLDC2, TNFSF12, AGA-DT, CHST11, PENK, TGM3, BBS1, TPBGL, ERO1B, ZMIZ1,
SVOPL, DHX9, COG5, GPR68, OR10H5, PKM, SLC10A3, PHF19, ADGRG3, PRDM11, PITPNB, EMC1, CDCA3, SRPK1, ADARB2, NAALADL1, NUP210L, H1-3, HM13, FMO3, R3HDML, SLC43A1, PCDH11X, PCDH11Y, UQCRC2,
EDF1, EMC10, SLC16A13, SORCS3, ADAMTSL4-AS2, SFTPD, PSKH1, CDKN3, EDN3, BEST3, SEC11C, BUB3, SMPDL3B, HBG1, POMGNT1, GSTCD, CERS2, KLHL18, CAMK2A, SLC27A1, PRPH2, SERPINA10, UBIAD1, FUT4, PIWIL4,
ARAP3, NUPR1, MINDY1, PRUNE1, MMACHC, FAM227A, FRMD6, TANGO6, KYAT1, ANKAR, KCNC2, CLPX, S100B, SLC6A6, NOTCH4, KCTD13, FKTN, DPEP2, AMDHD1, CHURC1-FNTB, ENDOG, PRKD2, TWIST2, LEFTY2, ARHGAP6,
DRC4, SF3B2, DOCK8, LOC112694756, NDP, ANKRD46, EFHD1, USP39, KRTAP10-5, UTS2B, RNF111, DUSP12, CTSK, PRAMEF10, EZHIP, CSDC2, EIF2AK2, ZNF324, IFI6, ZNF285, RPL39, SOWAHD, CYSRT1, WDFY2, BRSK2,
CC2D1A, DUSP14, VWA7, YIPF7, LDHAL6B, FAM20C, NRSN2, SUPT20HL1, DCX, ZNF487, CASD1, EFNB1, UFC1, METAP1, TRIP12, RALGPS1, SELPLG, GC, KCNJ16, TNP2, PLEKHS1, ERICH3, PIP4K2C, SARM1, MGAM,
FBLIM1, HEMK1, WDFY4, COX6A2, BRD2, SCOC, FASN, MSMP, MOCOS, ATG5, ZNF8, CARD9, AGO4, TGM2, SEPSECS, FICD, TET3, LY6H, IGFALS, SNX19, MRGPRX3, CYP4A11, PBX1, ACKR4, TUG1,
TBC1D9, CACHD1, FGD4, DNAJB1, ULK1, SLAMF9, NICN1, ANKRD39, ANKRD23, SLC17A3, TBXA2R, OR8K3, FOLR2, FCN3, RAB41, ITGA8, SOX9, L3MBTL4, ZNF469, WASL, KLF15, INSL6, USP24, ETV4, SPDYE2B,
SPDYE1, SPDYE2, MGAT5B, FBN3, PSMD5, SWAP70, ABITRAM, SUN5, CENPM, SMIM45, LOC100288966, PDIA5, MAGI2, SCIMP, NUDT16L1, CIMAP2, TMEM79, VAPA, KRT40, FKBPL, TTF2, MRPL51, PDIA2, FBXL13, ARHGAP9,
RPS19BP1, ODF2, FBLN2, CYP4F11, RECQL4, AQP6, TH, GPR146, RIMBP2, PPIL2, RDH16, IRGC, HPCA, PRSS38, TLE6, SLTM, SH2D4B, RIN2, ENTREP3, LHX9, SRSF3, GTPBP4, NCR2, LCN10, NIPAL4,
PHC2, FYCO1, STXBP2, OC90, TARS3, ARHGAP18, CCDC13, STUM, AZGP1, TAS1R1, SLC4A3, MPV17, ULK2, DZIP1, MAB21L4, DPY30, TAS2R41, ZNF782, AP2A1, TSLIG3A, ZNF341, CCDC197, KCNJ8, CYP11B1, ERCC4,
CACNG1, TBCA, PLEKHD1, METTL27, LIPN, OLFM4, MSN, SYNGAP1, KCTD7, PTH1R, STON1-GTF2A1L, YEATS4, ZP3, RPS7, EPG5, QSOX2, EMILIN1, LIME1, RPE65, IGFLR1, SGMS1, VIPR1, BCL2L13, MGAT5, RAB7B,
ERBB3, MMP12, USP25, OR2T2, RNASE10, REEP5, RNF152, NSMCE3, ARHGEF7, NXPE4, RNF228, ZNRF2, RAB14, CRYBB1, PDE1B, ZNF559, ZNF559-ZNF177, SCRT2, CDC42EP1, PDZK1, EXD3, NOXA1, TREML2, UPK3B, FGF16,
PTPRA, SFT2D2, ARHGDIG, RASSF2, TGFBR3L, MED19, TRPM3, MAST3, RDH12, DGAT1, KRTAP10-7, PEX11G, FCAMR, HAGHL, MYO3A, INAVA, RNF222, LACRT, SIRPB1, TMEM115, SELENON, GPR155, MMP15, FIBIN, MPC2,
AS3MT, LCE2D, UBXN2A, HOXA3, COL4A3, PSMB2, SLC30A5, TRAPPC9, CMTM2, PDCL2, PIWIL2, MAP4K2, INHBA, PDE2A, NPPA, AGBL5, FCRLA, LPXN, ARMC2, CDA, POU3F2, PLEKHG5, SYN3, HSFX3, ENPP4,
UGT3A2, IL22RA1, IFT46, OR10G3, SETMAR, ELANE, COL1A2, HMGB3, CLRN3, AVPR1A, MAP3K21, PATE2, DSE, NRROS, PRAMEF6, OTULIN-DT, ERCC8, NDUFAF2, STXBP3, GABRE, OSBPL7, COPZ2, TNFSF14, RGN, BLOC1S2,
GPRASP2, GDPD3, PTGER1, LAIR1, PRMT1, SUV39H2, RNF138, CLDN5, CFAP119, LBP, H1-6, PTRHD1, PGP, PRAMEF11, SLC25A24, TMCO5A, MYH4, TMC5, EXOSC1, ZDHHC16, TNFRSF17, PPIAL4D, PPIAL4G, PPIAL4H, CDC42BPG,
TRIM5, OR56A3, CETN1, TRAM2, BATF, PHF24, CGB7, MSS51, ATN1, RBFOX1, BAD, TMEM238L, KIR3DL1, TBC1D2B, SH2D7, REG1B, COL5A2, LRIG3, PLAUR, MPZL3, TP53AIP1, SLC33A1, NGEF, QPCT, RSPH10B,
ZNF836, NOBOX, ARTN, ECSIT, CSRP1, CHST4, SPATA25, DNM2, LOX, RHPN1, DIRAS3, SLC1A7, NELFB, DNAJC7, CBLN4, CYP2S1, HENMT1, TPSG1, LYZL2, NXF2, ADGRD2, MBL2, FBXO39, SLC39A1, NYNRIN,
ST6GAL2, SCART1, WHAMM, NUP58, CXXC5, KCNJ18, MAN1B1, PRRT1B, SARS2, ATP5MC1, SLC25A2, SRP54, TFF1, AAR2, EXOC2, ZNF704, DCAF1, GNG13, ALX4, MARK2, HDLBP, EFEMP2, PF4, ZNF841, ZNF432,
VCAM1, ZNF608, FAIM2, TRPM2, CXXC4, TMEM204, ARPP21, RGL3, CTTN, TTC4, ABCE1, IVL, BLK, MASP2, VSTM5, CXXC1, SCYGR8, GP9, RAD54L, PORCN, ADAM8, COL28A1, TCEANC2, TFF2, IL20,
ADAM17, RSPH9, SP2, KLHL25, SLC51B, PRR35, PITX3, CD34, ASB10, FOXE3, SLC44A4, MPP4, RAD54L2, PI15, KRCC1, TUBA4A, ZNF581, ZNF580, EXTL2, SLC30A7, SCN4A, POU3F3, ACY1, SRI, ARHGAP30,
PCDHA4, TSC1, PAQR9, HDX, GLS2, POMT2, WDR6, OR6B2, TRIP13, ACHE, S100A12, SYPL2, MYEOV, IFNL4, CERCAM, SLC28A3, JARID2, ZNF814, PPP1CA, CWC22, HSH2D, CLEC18B, ST3GAL3, SLA2, PDE4A,
KRTAP1-1, AMPD1, KIF5A, TLX2, CCNO, ARL15, FANCD2, BEGAIN, TPSAB1, KLKB1, RIN1, AHSG, UBR1, SPANXN2, EEF1A2, IL33, KRT76, PLTP, SHISA9, SMTN, CAPN15, GSG1, ACER1, DPH2, PODXL,
NFKBIA, E2F2, TMIE, PTGFR, HVCN1, USP4, FGR, CEACAM1, TOR1B, SFRP2, RCE1, TPGS2, NPFF, CCS, TUBA3E, ZNF100, ELMO1, SLC25A23, MROH2A, CAMK2N2, TRAM1, SSX1, TMX2, GTPBP10, HGFAC,
GAS1, RFX6, DLX2, TNP1, TNNT3, CEACAM16, DEFB129, PTPN13, FLNB, ANKRD55, RANBP3L, NFKB2, FBXO3, PNMA8C, CLEC16A, ANKRD13D, CSNK1G2, ZWINT, RPS3A, HOMER1, C5AR2, GNA15, NUTM1, ACACA, TADA2A,
SLC32A1, HRH4, SMIM20, COX8C, PAEP, GNA11, WDR55, KCTD16, ENHO, DPEP2NB, AKTIP, RFNG, GRID1, ATP1B2, MRPL39, TAF1C, CLIC4, CCDC9, MT1F, ANXA9, PARP2, MCHR1, DHODH, PNPLA2, NFKBIL1,
TRPV1, SPAG4, ITIH3, MCL1, CDH5, ZNF395, HMGCS2, SLC67A1, AMPD2, SERPINA6, EDA2R, KRTDAP, RBM15, ZNF260, NRK, FAM90A1, RMND5B, ADORA2A, LY6S-AS1, FCGR2B, PSMC3, SLC6A16, TRIM7, KRTAP3-2, FNBP1L,
CDH22, SCIN, C1RL, CRY1, CHCHD1, HECTD3, OR8G3, AP5Z1, CYP46A1, FAM174C, MARK4, GPANK1, HIF3A, LGALS12, NFKBID, TSPAN13, CBFA2T3, CD22, DIRAS1, TARS2, GRK7, WWP2, CCL25, KRT84, LMO4,
NECTIN2, ERCC1, CCDC8, TOMM40, AQR, SIGIRR, DRD1, AZIN1, REPS1, PGAP6, OR5H2, ARHGEF26, CELA2B, LHFPL3, TPRX2, COL13A1, ABCF2, H2BC6, CPB1, STEEP1, CRYGA, TMT1B, MSRA, TNNI3, IFT54,
SLC37A4, CCKBR, SLC16A6, SLC24A3, SYS1, CATSPER3, RASL11A, ZFAND3, ZNF83, RIMBP3B, GLYCTK, BTK, RPL36A, TP53RK, MAFK, WNT4, TRIM47, ZNF414, DDX39B, TIPE2, TNFAIP8L2-SCNM1, TMEM59, OR51D1, FAM81A, PCYT2

Gene set: NFIC
nuclear factor I/C (CCAAT-binding transcription factor). The protein encoded by this gene belongs to the CTF/NF-I family. These are dimeric DNA-binding proteins, and function as cellular transcription factors and as replication factors for adenovirus DNA replication. Alternatively spliced transcript variants encoding different isoforms have been described for this gene. [provided by RefSeq, Oct 2011] (NCBI Entrez Gene Database, 4782)
Link: https://ncbi.nlm.nih.gov/gene/122405565
